Gene list: PMC5877513 F3
Species: Homo sapiens
Database: Enrichr library PFOCR Pathways 2023
Study: PMC5877513
Set type: genes read from a pathway figure of a published paper
Resource: https://pfocr.wikipathways.org/

Genes (10):
APC, SMAD4, LRP5, LRP6, STAT3, ANGPTL4, CXCL8, SMAD3, SMAD2, SIRT7
